Organism: Homo sapiens
Source: miEAA, miRPathDB GO Biological process mature

microRNAs (4):
- hsa-miR-27b-3p
- hsa-miR-196b-5p
- hsa-miR-135b-5p
- hsa-miR-135a-5p

microRNA set: regulation of myoblast proliferation
